Organism: Gallus gallus
Source: Gene Ontology annotations
Aspect: biological process
Evidence codes: IEA electronic annotation

Genes annotated directly (1):
- HP1BP3 (heterochromatin protein 1 binding protein 3): involved in, IEA

GO term: regulation of nucleus size
Any process that modulates the size of the nucleus.
Identifier: GO:0097298
Synonyms: regulation of nuclear size; regulation of nuclear volume
Parent terms: is a regulation of cellular component size
